INSM2 (INSM transcriptional repressor 2)
Homo sapiens, ChEA3 tissue library, adipose

Content: genes co-expressed with the factor in samples of this tissue

Co-expressed genes (300):
SOD2P1, AC092642.1, SLC25A5P4, RP11-455J15.1, RP11-638O6.1, RP11-112N19.2, RP11-577N1.2, RPS27P20, RP11-819M15.1, OR7E53P, RP11-346C16.6, CTD-2269E23.2, WBP1LP5, RP11-500K19.2, SEPTIN7P4, CTC-550M4.1, PMM2P1, MRPL22P1, SRSF1P1, EIF4A1P9, OR6K5P, CTD-2336O2.4, RPL6P7, RP11-5A11.2, AC092570.4,
TRBV21OR9-2, RP11-546B8.6, RP1-276J11.3, RP11-56P9.5, RP11-639F1.3, VN1R69P, OR1D3P, NXT1P1, IGKV1OR-3, OR5H3P, MTND3P17, RP11-108M12.2, NACAP6, RP11-552O4.2, RP11-374I15.1, AC113618.2, RP11-98H4.1, ACTR3BP3, RPL5P16, RP11-14J7.7, OR5L1, SNRPCP18, RP11-20B24.3, RBMY2OP, KRTAP4-3,
KRTAP6-1, LACTBL1, TXNP3, AC073091.2, PABPC1P5, FAM204CP, RP11-427E4.1, CASP3P1, EIF4A2P5, NDUFB10P2, SIGLEC30P, OR2D3, RP11-37O16.8, RP11-742D12.1, RP11-465N4.2, RAB28P3, MTND1P33, RP3-406C18.1, CTD-2272G21.3, RP5-1100E15.4, RP4-724P12.2, VN1R31P, NFU1P2, OR5H7P, YBX1P8,
PRMT5P1, ECM1P2, AC114760.1, OR5M7P, YR211F11.2, LSM3P4, AP002530.2, AMTN, DNAAF11P1, RPSAP32, TOMM22P4, RPL21P65, OR4A7P, RP11-670N15.2, MAPK9, NUDT19P4, RP11-274E7.1, KRTAP12-1, H2AP, GTF2IP8, OR4A47, SUPT4H1P1, RP11-85L21.5, MRPS6P4, RP11-357J22.1,
RP11-137D19.1, MTND4LP7, MTND4P25, RP11-501H19.2, USP24P1, KRTAP19-3, MTHFD2P4, AC005522.6, CDY20P, RP11-320A16.1, RP1-161C16.1, TUBB4BP4, RP4-633H17.2, KRTAP2-5P, OR10G7, KRT18P2, MOB1AP1, OR4C12, ADAD1P2, MGAT2P2, CST12P, RPL36AP53, RPS24P14, RP11-285A15.1, DIS3L2P1,
GLULP6, DUTP4, RP11-441A11.1, RP1-191J18.65, XXBAC-BPGBPG24O18.1, MTND1P18, DUTP8, H3C4, RP5-967N21.2, OR5D18, AF213884.1, NIFKP8, UNC93B8, OR12D2, OR7C2, KLF3P2, OR4N5, HSPD1P18, MTND5P41, RP11-480G3.1, H4C5, AC007967.3, RP11-98L5.5, RP11-5O23.1, AC006335.6,
QRSL1P2, RP11-98P2.1, RP11-508N22.11, COX6CP15, MRPL50P4, RPL15P4, RP11-417B4.3, CTD-2278B20.1, H1-4, RGS21, RP11-93H12.3, OR4A21P, AC009947.5, LARP7P4, AC012497.2, RP11-529A4.16, RPL7L1P13, RP11-265D19.7, SNRPGP19, TOMM22P6, RP11-302F12.4, TUBB4BP1, CTB-161J7.1, AC023128.2, CDY18P,
LL22NC03-75A1.9, RP11-481E4.1, RP11-759A9.2, RPL7P55, WBP1LP10, KRTAP19-6, FRG2EP, WARS2P1, OR5D13, RP11-689E3.2, RP11-795A2.3, RP11-463C14.1, RP3-363L9.1, DEFB121, RP11-402D21.3, LCE3E, AC011155.1, RPL23AP36, H2AC7, RP4-590F24.1, RP11-1H8.4, RP11-748H22.2, AC004074.4, B3GNTL1P2, RP11-9G10.1,
GS1-466O4.3, HSPA8P3, NDUFS5P2, RP11-1081L13.5, FMO11P, RPL23AP78, MRPS5P3, H3P26, CYCSP8, H4C11, AF228730.13, AC073465.2, CTC-523E23.9, RP11-432M8.20, RP11-846F4.14, NANOGP2, MKNK2P1, CTC-484M2.1, RP1-269O5.3, RP11-339A11.3, RP11-379J13.1, RP11-313H3.1, RP11-489C13.1, GNG5P3, RP11-268I9.4,
BSPH1, RP1-274L7.3, TSPY23P, AC025750.5, RP11-348M3.6, AC006499.4, OR4D5, TSPY20P, RP11-222O23.1, AC010731.6, SKP1P3, RP11-693I21.1, XTBD1P3, HSPD1P15, RP11-472F21.1, ELSPBP1, SHMT1P1, PPIAP17, MTCYBP10, RP11-72H11.1, AC016907.2, RP5-965K10.3, TXNP2, OR4A43P, OR52A1,
CTD-2342N23.2, KRTAP9-12P, CYCSP41, MTATP6P30, RP11-397K18.1, RP11-575M4.1, RP11-1113L8.7, RP11-568J23.7, RP11-168J5.2, RPL23AP41, RP11-476J6.1, IGLVIV-53, KRTAP9-7, RP11-35D5.4, LCN1P2, RP11-993B23.1, RP11-107P7.2, RP11-61F5.1, IGLV10-67, SLC5A4P1, KRTAP19-7, RP11-304C16.3, RPS3P1, OR10U1P, RP1-43O17.2,
RP11-10E6.1, RP11-359B20.5, SAPCD2P1, KB-1073A2.1, RP11-571I18.2, RP11-275A14.1, RP4-655L22.5, RP11-5A11.1, RP11-498M14.2, OR2T2, OR5M8, RP11-1081K18.1, ZNRF4, RP11-1277H1.3, RP11-566F5.2, RP11-200A13.3, RPS5P3, GAPDHP57, RP13-34L8.7, FAM231A, RP11-216P16.4, OR2W4P, RBM22P13, PGAM1P6, RP11-109E12.4
